Organism: Homo sapiens
Source: miEAA, miRPathDB GO Biological process mature

microRNAs (4):
- hsa-miR-22-3p
- hsa-miR-185-5p
- hsa-miR-200c-3p
- hsa-miR-124-3p

microRNA set: neurotrophin signaling pathway
